Organism: Homo sapiens
Source: Probes & Drugs

Targets (5):
- ALDH1A1 (aldehyde dehydrogenase 1 family member A1): biochemical pActivity 4.95
- GAA (alpha glucosidase): biochemical pActivity 4.45
- L3MBTL1 (L3MBTL histone methyl-lysine binding protein 1): biochemical pActivity 4.55
- LMNA (lamin A/C): biochemical pActivity 4.9
- RORC (RAR related orphan receptor C): biochemical pActivity 4.8

Compound: PD231205
